# RPMI-8226

Organism: Homo sapiens
Source: Harmonizome dataset Sanger Dependency Map Cancer Cell Line Proteomics
Set type: cell line
Association: gene-cell line associations by differential expression of genes across cell lines
Measurement: protein expression by mass spectrometry

cell line derived from Plasma Cell Myeloma Tumour (Cell Model Passports, SIDM00087)

Higher abundance (97):
- ABHD14B (abhydrolase domain containing 14B)
- ACAT1 (acetyl-CoA acetyltransferase 1)
- ACSS2 (acyl-CoA synthetase short chain family member 2)
- ASS1 (argininosuccinate synthase 1)
- ATXN3 (ataxin 3)
- BNIP1 (BCL2 interacting protein 1)
- BOD1L1 (biorientation of chromosomes in cell division 1 like 1)
- CNDP2 (carnosine dipeptidase 2)
- COL3A1 (collagen type III alpha 1 chain)
- CORO7 (coronin 7)
- CPNE3 (copine 3)
- CREG1 (cellular repressor of E1A stimulated genes 1)
- DAG1 (dystroglycan 1)
- DEPTOR (DEP domain containing MTOR interacting protein)
- EEF1A2 (eukaryotic translation elongation factor 1 alpha 2)
- EEF2K (eukaryotic elongation factor 2 kinase)
- ERP29 (endoplasmic reticulum protein 29)
- EYA3 (EYA transcriptional coactivator and phosphatase 3)
- FBXL8 (F-box and leucine rich repeat protein 8)
- FH (fumarate hydratase)
- FKBP11 (FKBP prolyl isomerase 11)
- FKBP2 (FKBP prolyl isomerase 2)
- GALK2 (galactokinase 2)
- GIPC1 (GIPC PDZ domain containing family member 1)
- GMDS (GDP-mannose 4,6-dehydratase)
- GMPPB (GDP-mannose pyrophosphorylase B)
- GPX7 (glutathione peroxidase 7)
- HIBCH (3-hydroxyisobutyryl-CoA hydrolase)
- HYOU1 (hypoxia up-regulated 1)
- IMPDH1 (inosine monophosphate dehydrogenase 1)
- INPPL1 (inositol polyphosphate phosphatase like 1)
- IRF2BP1 (interferon regulatory factor 2 binding protein 1)
- ISG20 (interferon stimulated exonuclease gene 20)
- ITGB7 (integrin subunit beta 7)
- KIDINS220 (kinase D interacting substrate 220)
- LAP3 (leucine aminopeptidase 3)
- LGMN (legumain)
- LMAN1 (lectin, mannose binding 1)
- LMAN2 (lectin, mannose binding 2)
- LOC105371474
- LOC442389
- MACROD1 (mono-ADP ribosylhydrolase 1)
- MAP3K3 (mitogen-activated protein kinase kinase kinase 3)
- MCEE (methylmalonyl-CoA epimerase)
- MPG (N-methylpurine DNA glycosylase)
- MPHOSPH8 (M-phase phosphoprotein 8)
- MROH6 (maestro heat like repeat family member 6)
- MRPS6 (mitochondrial ribosomal protein S6)
- MYDGF (myeloid derived growth factor)
- MYO5A (myosin VA)
- MZB1 (marginal zone B and B1 cell specific protein)
- NAPRT (nicotinate phosphoribosyltransferase)
- NLN (neurolysin)
- NOB1 (NIN1 (RPN12) binding protein 1 homolog)
- NUDT8 (nudix hydrolase 8)
- ORC6 (origin recognition complex subunit 6)
- PAPOLA (poly(A) polymerase alpha)
- PARP1 (poly(ADP-ribose) polymerase 1)
- PDCD4 (programmed cell death 4)
- PEX6 (peroxisomal biogenesis factor 6)
- PIP4K2A (phosphatidylinositol-5-phosphate 4-kinase type 2 alpha)
- POP4 (POP4 ribonuclease P/MRP subunit)
- PPIB (peptidylprolyl isomerase B)
- PRDX4 (peroxiredoxin 4)
- PRDX5 (peroxiredoxin 5)
- PREB (prolactin regulatory element binding)
- PVALB (parvalbumin)
- REXO2 (RNA exonuclease 2)
- RNF113A (ring finger protein 113A)
- SEC23B (SEC23 homolog B, COPII component)
- SELENBP1 (selenium binding protein 1)
- SH3GLB2 (SH3 domain containing GRB2 like, endophilin B2)
- SIL1 (SIL1 nucleotide exchange factor)
- SKA3 (spindle and kinetochore associated complex subunit 3)
- SLC9D1 (solute carrier family 9 member D1)
- SMAP2 (small ArfGAP2)
- SND1 (staphylococcal nuclease and tudor domain containing 1)
- SOD1 (superoxide dismutase 1)
- SPCS2 (signal peptidase complex subunit 2)
- SPTY2D1 (SPT2 chromatin protein domain containing 1)
- SRM (spermidine synthase)
- SSR1 (signal sequence receptor subunit 1)
- SSR3 (signal sequence receptor subunit 3)
- SSR4 (signal sequence receptor subunit 4)
- STS (steroid sulfatase)
- TAF12 (TATA-box binding protein associated factor 12)
- TKFC (triokinase and FMN cyclase)
- TRMT2A (tRNA methyltransferase 2A)
- TSLIG1 (tRNA splicing ligase complex subunit 1)
- TXNDC5 (thioredoxin domain containing 5)
- UBA5 (ubiquitin like modifier activating enzyme 5)
- UBE2L6 (ubiquitin conjugating enzyme E2 L6)
- USP24 (ubiquitin specific peptidase 24)
- USP7 (ubiquitin specific peptidase 7)
- VARS1 (valyl-tRNA synthetase 1)
- VIP (vasoactive intestinal peptide)
- VTN (vitronectin)

Lower abundance (100):
AAK1, ACTN4, ARHGEF6, ATP2B1, ATRN, BCL10, BCL2L13, BCL7B, BCR, CBX1, CCDC9, CENPQ, COMMD4, CORO1B, CREB1, CRELD2, CTNNB1, CTTN, DBN1, DDX50, DYNC2H1, ECHS1, ERH, FBXO30, FDX1,
FNDC3A, GFAP, GNAI3, GNB4, GNG12, GRSF1, GULP1, HACL2, HNRNPA0, HNRNPA3, HNRNPLL, HNRNPUL1, INF2, INO80B, INTS5, ITGB1, ITM2C, KAT7, KPNA3, LACTB, LAMTOR5, LEO1, LOC100131158, LOC105375028, MALSU1,
MEF2B, METTL3, MFAP1, MOB4, MRPL20, MTA1, MXRA7, NCAPH2, NFRKB, NHSL3, OVCA2, PDLIM4, PHF14, PNMA1, POLDIP3, PRAF2, PRRC2B, RAB18, RAB5C, RALA, RBBP6, RCN1, RDH11, RHOG, RTTN,
SDHA, SERPINB9, SNX18, SORCS2, SRMS, STIM2, STRN3, STX18, TAF5, TMSB10, TMTC3, TOR1A, TYMS, UBE2T, UQCC1, URI1, URM1, VAPB, VTI1B, XPNPEP1, XXYLT1, ZC3H14, ZFR, ZMYM3, ZNF326

Link: https://cellmodelpassports.sanger.ac.uk/passports/SIDM00087
